RNA 7-methylguanosine cap binding
Homo sapiens, Gene Ontology annotations

Binding to a 7-methylguanosine group added cotranscriptionally to the 5' end of RNA molecules transcribed by polymerase II.

Identifier: GO:0000340
Synonyms: RNA m7G cap binding
Parent terms: is a RNA cap binding
Aspect: molecular function
Evidence codes: IBA biological aspect of ancestor; IDA direct assay; IEA electronic annotation; IMP mutant phenotype; IPI physical interaction

Genes annotated directly (12):
- AGO2 (argonaute RISC catalytic component 2): enables, IDA PMID:17524464; IEA
- DCPS (decapping enzyme, scavenger): enables, IDA PMID:12198172; IDA PMID:15383679; IDA PMID:18426921; IDA PMID:18441014; 2 more
- EIF4E (eukaryotic translation initiation factor 4E): enables, IDA PMID:19750007; IBA
- EIF4E1B (eukaryotic translation initiation factor 4E family member 1B): enables, IBA
- EIF4E2 (eukaryotic translation initiation factor 4E family member 2): enables, IDA (part of negative regulation of translational initiation; part of negative regulation of type I interferon-mediated signaling pathway; has input IFNB1) PMID:35878012; IBA
- EIF4E3 (eukaryotic translation initiation factor 4E family member 3): enables, IBA
- GEMIN5 (gem nuclear organelle associated protein 5): enables, IDA PMID:19750007; IDA PMID:27881600; IDA PMID:27881601
- LARP1 (La ribonucleoprotein 1, translational regulator): enables, IDA PMID:28379136
- NCBP1 (nuclear cap binding protein subunit 1): enables, IMP PMID:23793891
- NCBP2 (nuclear cap binding protein subunit 2): enables, IDA PMID:12434151; IDA PMID:18426921; IMP PMID:23793891; IBA
- NCBP2L (nuclear cap binding protein subunit 2 like): enables, IBA
- NCBP3 (nuclear cap binding subunit 3): enables, IMP PMID:26382858; IEA

Complexes and other annotated entities (2):
- Alternative nuclear cap-binding complex: enables, IPI PMID:26382858
- Nuclear cap-binding complex: enables, IPI PMID:8069914
